# THAP6 (THAP domain containing 6)

Organism: Homo sapiens
Source: ChEA3 tissue library, endocrine glands
Content: genes co-expressed with the factor in samples of this tissue

Co-expressed genes (300):
DAND5, SFXN5, PDCD6IPP2, RND1, LRRC36, PCDHGA6, RASGRP4, TP53AIP1, TMEM266, RP4-775C13.1, COG8, EEF1AKMT3, SLC6A14, KRT26, ZNF699, CTD-2206N4.4, DDX19A, MTND4LP30, GTPBP8, PMP2, RP11-713H12.1, NIBAN3, TREX1, OR4L1, MTCO1P11,
UGT1A4, AC006499.6, MTND2P31, SERPINB13, CYP4F30P, CDKL4, AKR1B10, RP5-1121H13.1, KARS1P3, RP11-302B13.5, ASMT, KIRREL2, ZNF835, HOATZ, TRAPPC4, ATRIP, SRPK3, CCDC15, THEMIS, CSMD1, HNRNPA1P3, CHAD, AP006285.1, AP006285.2, SKA1,
GP5, RP11-452N17.1, SEZ6, CAPN12, CEACAM5, VNN2, RP11-577H5.5, RPL21P18, LSM6, C11orf98, NAT16, CTB-50L17.14, KBTBD12, ZNF333, MTATP6P2, RP11-1348G14.1, RP11-343C2.9, OLAH, RPS3AP46, CEP44, TBP, FPR2, CASK, AMER2, PIP5KL1,
ZNF561, AC022210.2, BRICD5, CTD-3088G3.8, RPL7AP14, ZNF362, ZNF595, RP11-613M5.2, CDH17, AC012454.4, BPIFB1, PNPLA1, AGBL3, LDLRAD2, ASAH2B, ELMOD1, BNIPL, KCNK6, COMMD1, ADH7, RP11-402K9.1, RP11-730A19.5, A2ML1, CNOT11, XPNPEP3,
PPIL4, SLC22A11, H2BC26, ZNF283, MS4A2, PAQR8, PPP3CA, ADRA1A, DAAM1, NIP7, CCNI2, TTC7B, RP5-1063M23.3, MED14, TCAF2, AC005154.7, ALG9, PTPN2, SEC61G, SMAD5, ARRB1, AC004953.1, KBTBD2, LRRC10, MRPS23,
VIPR2, WDR31, ACAA2, ZNF793, LINC02210, ZNF280B, MTND6P3, ZNF577, DOCK7, TMEM106A, C16orf54, ATP1A4, GVQW1, CCR4, ZNF85, ABHD18, HSD17B1, HINFP, YIPF4, KARS1, KCNJ6, TMEM105, KLF2P4, RNF141, INPP5F,
MX2, SCUBE1, PCDHB1, C5orf63, RP11-154D6.2, FABP2, RP4-569D19.5, RHOXF2B, PKD1L2, AL645728.1, PPIAP21, XRRA1, RDH13, SOX11, CDKL5, DGKB, BEST1, PTGR3, AC090498.1, NCDN, CLPX, SIX3, KCNJ3, AC016582.2, ANKDD1A,
CYC1, TBR1, ZNF766, CCDC170, ZNF90P3, CRABP2, VDAC2, CCDC171, NIPAL1, POMK, SLC30A7, ABCC6, PLPP2, MVB12A, TIMM50, UPK3BL1, AC009967.3, INKA2, GTF2H2B, NEK10, GK5, CDH12, CCDC51, MTHFD2P1, GNAQ,
ZNF254, LRRK1, SLC2A6, SNRPG, DCD, NBR2, ANKLE2, NXNL2, UBE2D4, FCHO1, CEP20, RPP14, FGD5P1, ANKRD44, SLC35F1, SLC35A3, CHST12, ADD2, COX17, ZNF3, SLC35A5, MTCO1P40, RPS6P20, PRORSD1P, LRRN4CL,
SLC13A5, ZNF843, PDE6B, EFCAB11, TMEM91, NOA1, ZC3H8, PPIAL4C, PNO1, MED19, PEX26, MTCO1P2, ZNHIT3, MTCO2P12, B3GNT7, ZNF716, GBP1P1, NEUROD2, ZNF528, NEUROD1, RPL21P13, KLLN, NKX3-1, RP11-483G21.3, PGA3,
MEMO1, EFNA1, SCN2B, EIF5AP2, PIH1D2, GHR, CRYM, CDIN1, KRABD5, CCDC30, PDILT, RP11-407P2.1, LCMT2, TCTN2, CEBPA, SHH, LPCAT3, MARVELD2, FANCD2, HS3ST1, CTD-2521M24.4, RNF152, INPP5B, PGBD4, DNASE1,
HMGB1P8, ZNF707, EFR3B, ARID3A, CROCCP2, NMD3, WIZ, ZNF554, TDRD12, AC005251.3, RRAS, DNMT3A, MSR1, RPL21P7, TFAP4, TOP1, UBE2Q2P1, MTND6P4, RP11-179A10.2, POMP, MRPL42, NEXN, KIN, AMN1, MOB3A
